# Toll receptor signaling pathway

Organism: Mus musculus
Source: PANTHER Pathway, Enrichment Map gene sets
Note: members projected from human orthologs

Genes (36):
- Chuk (conserved helix-loop-helix ubiquitous kinase)
- Ecsit (ECSIT signalling integrator)
- Elk1 (ETS transcription factor ELK1)
- Ikbkb (inhibitor of kappaB kinase beta)
- Ikbke (inhibitor of kappaB kinase epsilon)
- Irak1 (interleukin-1 receptor-associated kinase 1)
- Irak4 (interleukin-1 receptor-associated kinase 4)
- Irf3 (interferon regulatory factor 3)
- Jun (Jun proto-oncogene, AP-1 transcription factor subunit)
- Map2k1 (mitogen-activated protein kinase kinase 1)
- Map2k2 (mitogen-activated protein kinase kinase 2)
- Map2k3 (mitogen-activated protein kinase kinase 3)
- Map3k7 (mitogen-activated protein kinase kinase kinase 7)
- Map3k8 (mitogen-activated protein kinase kinase kinase 8)
- Mapk14 (mitogen-activated protein kinase 14)
- Mapk3 (mitogen-activated protein kinase 3)
- Mapk8 (mitogen-activated protein kinase 8)
- Mapk9 (mitogen-activated protein kinase 9)
- Myd88 (myeloid differentiation primary response gene 88)
- Nfkbia (nuclear factor of kappa light polypeptide gene enhancer in B cells inhibitor, alpha)
- Nfkbie (nuclear factor of kappa light polypeptide gene enhancer in B cells inhibitor, epsilon)
- Tab1 (TGF-beta activated kinase 1/MAP3K7 binding protein 1)
- Tank (TRAF family member-associated Nf-kappa B activator)
- Tbk1 (TANK-binding kinase 1)
- Ticam1 (TIR domain containing adaptor molecule 1)
- Ticam2 (TIR domain containing adaptor molecule 2)
- Tirap (toll-interleukin 1 receptor (TIR) domain-containing adaptor protein)
- Tlr2 (toll-like receptor 2)
- Tlr3 (toll-like receptor 3)
- Tlr4 (toll-like receptor 4)
- Tlr6 (toll-like receptor 6)
- Tlr7 (toll-like receptor 7)
- Tlr8 (toll-like receptor 8)
- Tlr9 (toll-like receptor 9)
- Tollip (toll interacting protein)
- Traf6 (TNF receptor-associated factor 6)

Identifier: P00054
